Organism: Homo sapiens
Source: Enrichr library lncHUB lncRNA Co-Expression
Set type: genes whose expression correlates most with the named gene across public RNA-seq samples
Resource: https://amp.pharm.mssm.edu/lnchub/

Genes (100):
- NICN1 (nicolin 1, tubulin polyglutamylase complex subunit)
- LRRC7 (leucine rich repeat containing 7)
- CRTC1 (CREB regulated transcription coactivator 1)
- FAM218A (family with sequence similarity 218 member A)
- GALNT17 (polypeptide N-acetylgalactosaminyltransferase 17)
- ARIH2OS (ARIH2 opposite strand lncRNA)
- CAMK1 (calcium/calmodulin dependent protein kinase I)
- ZSCAN18 (zinc finger and SCAN domain containing 18)
- COA5 (cytochrome c oxidase assembly factor 5)
- GABBR2 (gamma-aminobutyric acid type B receptor subunit 2)
- PFN2 (profilin 2)
- MOAP1 (modulator of apoptosis 1)
- FAM184A (family with sequence similarity 184 member A)
- ZNF287 (zinc finger protein 287)
- NDFIP1 (Nedd4 family interacting protein 1)
- BRD3OS (BRD3 opposite strand)
- OGG1 (8-oxoguanine DNA glycosylase)
- TRPC1 (transient receptor potential cation channel subfamily C member 1)
- RRAGB (Ras related GTP binding B)
- SRSF12 (serine and arginine rich splicing factor 12)
- KLHL20 (kelch like family member 20)
- WASF3 (WASP family member 3)
- CACNG5 (calcium voltage-gated channel auxiliary subunit gamma 5)
- OR52M1 (olfactory receptor family 52 subfamily M member 1)
- ARL3 (ARF like GTPase 3)
- RIC3 (RIC3 acetylcholine receptor chaperone)
- MAGEH1 (MAGE family member H1)
- BEX3 (brain expressed X-linked 3)
- LARP6 (La ribonucleoprotein 6, translational regulator)
- ZNF821 (zinc finger protein 821)
- TADA3 (transcriptional adaptor 3)
- PLPP4 (phospholipid phosphatase 4)
- MICU3 (mitochondrial calcium uptake 3)
- DOCK3 (dedicator of cytokinesis 3)
- BEX4 (brain expressed X-linked 4)
- DCAF12L2 (DDB1 and CUL4 associated factor 12 like 2)
- SMAD9 (SMAD family member 9)
- PLXNA4 (plexin A4)
- ICA1L (islet cell autoantigen 1 like)
- FMC1 (formation of mitochondrial complex V assembly factor 1)
- TLCD5 (TLC domain containing 5)
- ELAC1 (elaC ribonuclease Z 1)
- PYGO1 (pygopus family PHD finger 1)
- ZBTB47 (zinc finger and BTB domain containing 47)
- PRUNE2 (prune homolog 2 with BCH domain)
- EID1 (EP300 interacting inhibitor of differentiation 1)
- TSPYL4 (TSPY like 4)
- CDKL3 (cyclin dependent kinase like 3)
- USP11 (ubiquitin specific peptidase 11)
- POMGNT2 (protein O-linked mannose N-acetylglucosaminyltransferase 2 (beta 1,4-))
- IGFBPL1 (insulin like growth factor binding protein like 1)
- DNAJC18 (DnaJ heat shock protein family (Hsp40) member C18)
- FAM13C (family with sequence similarity 13 member C)
- DEAF1 (DEAF1 transcription factor)
- SNURF (SNRPN upstream open reading frame)
- ADAM22 (ADAM metallopeptidase domain 22)
- PDE8B (phosphodiesterase 8B)
- TMEM8B (transmembrane protein 8B)
- CUEDC2 (CUE domain containing 2)
- LGI2 (leucine rich repeat LGI family member 2)
- FERMT2 (FERM domain containing kindlin 2)
- RAB28 (RAB28, member RAS oncogene family)
- APBB1 (amyloid beta precursor protein binding family B member 1)
- RNF146 (ring finger protein 146)
- UST (uronyl 2-sulfotransferase)
- C3orf18 (chromosome 3 open reading frame 18)
- TIGD7 (tigger transposable element derived 7)
- EIF1B (eukaryotic translation initiation factor 1B)
- ZC4H2 (zinc finger C4H2-type containing)
- DNAJB5 (DnaJ heat shock protein family (Hsp40) member B5)
- STOX2 (storkhead box 2)
- ZNF135 (zinc finger protein 135)
- CGRRF1 (cell growth regulator with ring finger domain 1)
- ZNF599 (zinc finger protein 599)
- ZNF502 (zinc finger protein 502)
- MORN4 (MORN repeat containing 4)
- ZNF501 (zinc finger protein 501)
- SNRPN (small nuclear ribonucleoprotein polypeptide N)
- NAP1L2 (nucleosome assembly protein 1 like 2)
- ATP6V0E2 (ATPase H+ transporting V0 subunit e2)
- EID2B (EP300 interacting inhibitor of differentiation 2B)
- TCEAL2 (transcription elongation factor A like 2)
- NECTIN3 (nectin cell adhesion molecule 3)
- CFL2 (cofilin 2)
- ZNF404 (zinc finger protein 404)
- LYRM9 (LYR motif containing 9)
- BEX2 (brain expressed X-linked 2)
- RWDD2A (RWD domain containing 2A)
- CRELD1 (CRELD disulfide isomerase 1)
- TMEM42 (transmembrane protein 42)
- POU6F1 (POU class 6 homeobox 1)
- ZBED11 (zinc finger BED-type containing 11)
- FAM229B (family with sequence similarity 229 member B)
- STXBP5L (syntaxin binding protein 5L)
- ZNF677 (zinc finger protein 677)
- PRKD1 (protein kinase D1)
- ZCWPW2 (zinc finger CW-type and PWWP domain containing 2)
- ASB2 (ankyrin repeat and SOCS box containing 2)
- PNMA1 (PNMA family member 1)
- TMEM108 (transmembrane protein 108)

Gene list: NECTIN3-AS1
